Ferroptosis suppressors, FerrDb: gene and evidence
Organism: Homo sapiens
Each line gives the evidence, then the gene.

PDK4 inhibits ferroptosis by blocking pyruvate dehydrogenase-dependent pyruvate oxidation [PDK4 inhibits pyruvate oxidation, pyruvate oxidation promotes Ferroptosis; validated; PMID 33626342] To sum up, deficiency of PDK4 activated ASK1/JNK pathway to stimulate autophagy-dependent ferroptosis in breast cancer [PDK4 inhibits (ASK1/JNK), (ASK1/JNK) promotes Ferroptosis; validated; PMID 38678126] -> PDK4
Furthermore, knockdown of circPVT1 increased ferroptosis through downregulating p-β-catenin, GPX4, and SLC7A11 while miR-30a-5p inhibition and FZD3 overexpression reversed the phenotype by upregulating p-β-catenin, GPX4, and SLC7A11 [CircPVT1 inhibits MiR-30a-5p, MiR-30a-5p inhibits FZD3, FZD3 inhibits Ferroptosis; validated; PMID 34966683] -> CircPVT1
BMSCs-Exo Mir9-3hg attenuates H/R-induced ferroptosis in HL-1 cells [MIR9-3HG inhibits PUM2, PUM2 inhibits PRDX6, PRDX6 inhibits Ferroptosis; validated; PMID 34953631] -> MIR9-3HG
ADPN inhibited oxidation/peroxide imbalance-induced ferroptosis in placental tissues of GDM mice [ADIPOQ inhibits CPT-1, CPT-1 promotes Ferroptosis, ADIPOQ inhibits GLUT4, GLUT4 promotes Ferroptosis; validated; PMID 34859390] -> ADIPOQ
Inhibition of circDTL Induced Apoptosis and Ferroptosis in NSCLC Cells [circDTL inhibits miR-1287-5p, miR-1287-5p inhibits GPX4, GPX4 inhibits Ferroptosis; validated; PMID 34621297] -> circDTL
mmu_circRNA_0000309 depletion abrogates the inhibitory effect of germacrone on ferroptosis [mmu_circRNA_0000309 inhibits miR-188-3p, miR-188-3p inhibits GPX4, GPX4 inhibits Ferroptosis; validated; PMID 34913724] -> mmu_circRNA_0000309
IL-6 reverses ferroptosis in vivo and in vitro by upregulating xCT [IL6 promotes (JAK2/STAT3), (JAK2/STAT3) promotes xCT, xCT inhibits Ferroptosis; validated; PMID 34902522] Neutrophil-derived IL-6 induces ferroptosis resistance in lupus kidney B cells [IL6 promotes SLC7A11, SLC7A11 inhibits Ferroptosis; validated; PMID 37273451] -> IL6
In the present study, we found that silencing of PTPN18 induced ferroptosis in KLE endometrial cancer cells [PTPN18 inhibits p-P38, p-P38 inhibits GPX4, GPX4 inhibits Ferroptosis; validated; PMID 33642877] -> PTPN18
ABCC5 increased intracellular glutathione (GSH) and attenuated lipid peroxidation accumulation by stabilizing SLC7A11 protein, which inhibited ferroptosis [ABCC5 promotes SLC7A11, SLC7A11 inhibits Ferroptosis; validated; PMID 34768109] -> ABCC5
CISD3 inhibition drives cystine-deprivation induced ferroptosis [CISD3 inhibits Ferroptosis; validated; PMID 34497268] -> CISD3
Ms4a15 expression specifically blocks ferroptosis [MS4A15 inhibits Ferroptosis; validated; PMID 34663908] -> MS4A15
Furin protects epithelial cells from DSS-induced ferroptosis-like cell injury and alleviates experimental colitis by activating the Nrf2-Gpx4 signaling pathway [FURIN promotes NRF2, NRF2 inhibits Ferroptosis, FURIN promotes GPX4, GPX4 inhibits Ferroptosis; deduced; PMID 33640301] -> FURIN
circRHBG inhibits ferroptosis in PCOS cells through the circRHBG/miR-515-5p/SLC7A11 axis in PCOS [circRHBG inhibits miR-515-5p, miR-515-5p inhibits SLC7A11, SLC7A11 inhibits Ferroptosis; validated; PMID 34532485] -> circRHBG
Altogether, GALNT14 is involved in the ferroptosis of ovarian cancer cells, and downregulation of GALNT14 can trigger ferroptosis in ovarian cancer cells [GALNT14 promotes EGFR, EGFR promotes mTOR, mTOR inhibits Ferroptosis; validated; PMID 34643088] -> GALNT14
KLHDC3 suppresses ferroptosis in a p14ARF and SLC7A11-dependent manner [KLHDC3 inhibits p14ARF, p14ARF inhibits NRF2, NRF2 promotes SLC7A11, SLC7A11 inhibits Ferroptosis, KLHDC3 inhibits p14ARF, p14ARF inhibits MDM2, MDM2 inhibits p53, p53 inhibits SLC7A11, SLC7A11 inhibits Ferroptosis; validated; PMID 34743205] -> KLHDC3
LncRNA RP11-89 facilitates tumorigenesis and ferroptosis resistance through PROM2-activated iron export by sponging miR-129-5p in bladder cancer [LINC01833 inhibits miR-129-5p, miR-129-5p inhibits PROM2, PROM2 inhibits Ferroptosis; validated; PMID 34728613] -> LINC01833
Downregulation of circGFRA1 promotes ferroptosis in HER‐2‐positive BC [circGFRA1 inhibits miR‐1228, miR‐1228 inhibits AIFM2, AIFM2 inhibits Ferroptosis; validated; PMID 34668628] -> circGFRA1
mTORC2 ablation induces ferroptosis in memory CD4+ T cells [MAPKAP1 inhibits GSK3B, GSK3B inhibits GPX4, GPX4 inhibits Ferroptosis; deduced; PMID 34949833] -> MAPKAP1
mTORC2 ablation induces ferroptosis in memory CD4+ T cells [PRR5 inhibits GSK3B, GSK3B inhibits GPX4, GPX4 inhibits Ferroptosis; deduced; PMID 34949833] -> PRR5
mTORC2 ablation induces ferroptosis in memory CD4+ T cells [RICTOR inhibits GSK3B, GSK3B inhibits GPX4, GPX4 inhibits Ferroptosis; deduced; PMID 34949833] -> RICTOR
Moreover, the results suggest that GSTM1 may be a novel negative regulator of ferroptosis in addition to GPX4 [GSTM1 inhibits Ferroptosis; validated; PMID 34586745] -> GSTM1
In contrast, TERT-overexpressing cells exhibited marked elevation in SLC7A11 levels and thereby inhibited ferroptosis [TERT promotes SLC7A11, SLC7A11 inhibits Ferroptosis; validated; PMID 34716298] -> TERT
Knockdown of circ0097009 promotes ferroptosis in HCC [circ0097009 inhibits miR-1261, miR-1261 inhibits SLC7A11, SLC7A11 inhibits Ferroptosis; validated; PMID 33987373] -> circ0097009
Knockdown of TMEM161B-AS1 down-regulated the expression of FANCD2 and CD44 by sponging hsa-miR-27a-3p, inhibited the proliferation, migration, invasion and promoted apoptosis, ferroptosis of U87 cells and U251 cells [TMEM161B-DT inhibits hsa-miR-27a-3p, hsa-miR-27a-3p inhibits FANCD2, FANCD2 inhibits Ferroptosis, TMEM161B-DT inhibits hsa-miR-27a-3p, hsa-miR-27a-3p inhibits CD44, CD44 inhibits Ferroptosis; validated; PMID 34689169] -> TMEM161B-DT
Silencing of circEPSTI1 induces ferroptosis mediated by SLC7A11 [circEPSTI1 inhibits miR-375, miR-375 inhibits SLC7A11, SLC7A11 inhibits Ferroptosis, circEPSTI1 inhibits miR-409-3P, miR-409-3P inhibits SLC7A11, SLC7A11 inhibits Ferroptosis, circEPSTI1 inhibits miR-515-5P, miR-515-5P inhibits SLC7A11, SLC7A11 inhibits Ferroptosis; validated; PMID 33534779] -> circEPSTI1
